# polycystic kidney disease 5

Organism: Homo sapiens
Source: Alliance of Genome Resources disease annotations
Evidence codes: IAGP association of genotype and phenotype

A autosomal recessive polycystic kidney disease that has material basis in autosomal dominant inheritance of homozygous mutation in the DZIP1L gene on chromosome 3q22.

Associated genes (1):
- DZIP1L (DAZ interacting zinc finger protein 1 like): implicated, IAGP

Identifier: DOID:0080273
Synonyms: DZIP1L-RELATED CONDITION; PKD5
Parent terms: is a autosomal recessive polycystic kidney disease
